Relations of Homo sapiens NMBR in MSigDB transcription factor motif sets, through Pathway Commons

NMBR has its expression controlled by FOXO4; PAX2; SOX5; ZEB1.